Organism: Macaca mulatta
Source: Gene Ontology annotations
Aspect: biological process
Evidence codes: IEA electronic annotation

Genes annotated directly (2):
- LRRC27 (leucine rich repeat containing 27): involved in, IEA
- BGLAP (bone gamma-carboxyglutamate protein): involved in, IEA

Further genes annotated to more specific terms (108):
- ABHD6 (abhydrolase domain containing 6, acylglycerol lipase)
- ACHE (acetylcholinesterase)
- ACOT11 (acyl-CoA thioesterase 11)
- ACTN3 (actinin alpha 3)
- ADAM17 (ADAM metallopeptidase domain 17)
- ADAMTS5 (ADAM metallopeptidase with thrombospondin type 1 motif 5)
- ADIPOQ (adiponectin, C1Q and collagen domain containing)
- ADIPOR1 (adiponectin receptor 1)
- ADRB1 (adrenoceptor beta 1)
- ADRB2 (adrenoceptor beta 2)
- ALPL (alkaline phosphatase, biomineralization associated)
- APPL2 (adaptor protein, phosphotyrosine interacting with PH domain and leucine zipper 2)
- ARRDC3 (arrestin domain containing 3)
- ATF4 (activating transcription factor 4)
- CCR2 (C-C motif chemokine receptor 2)
- CD36 (CD36 molecule)
- CEBPB (CCAAT enhancer binding protein beta)
- CNOT3 (CCR4-NOT transcription complex subunit 3)
- CPT2 (carnitine palmitoyltransferase 2)
- DBH (dopamine beta-hydroxylase)
- DDIT3 (DNA damage inducible transcript 3)
- DECR1 (2,4-dienoyl-CoA reductase 1)
- DYNC1H1 (dynein cytoplasmic 1 heavy chain 1)
- EBF2 (EBF transcription factor 2)
- ELOVL3 (ELOVL fatty acid elongase 3)
- ELOVL6 (ELOVL fatty acid elongase 6)
- EPAS1 (endothelial PAS domain protein 1)
- ESRRG (estrogen related receptor gamma)
- FABP4 (fatty acid binding protein 4)
- FABP5 (fatty acid binding protein 5)
- FFAR4 (free fatty acid receptor 4)
- FGF21 (fibroblast growth factor 21)
- FH (fumarate hydratase)
- FLCN (folliculin)
- FOXC2 (forkhead box C2)
- G0S2 (G0/G1 switch 2)
- GATM (glycine amidinotransferase)
- GJA1 (gap junction protein alpha 1)
- GPR3 (G protein-coupled receptor 3)
- GRB10 (growth factor receptor bound protein 10)
- HADH (hydroxyacyl-CoA dehydrogenase)
- HCRT (hypocretin neuropeptide precursor)
- HDAC3 (histone deacetylase 3)
- HOXC10 (homeobox C10)
- HSF1 (heat shock transcription factor 1)
- ID1 (inhibitor of DNA binding 1)
- IL13 (interleukin 13)
- IL15 (interleukin 15)
- IL18 (interleukin 18)
- IL18R1 (interleukin 18 receptor 1)
- IL4R (interleukin 4 receptor)
- IP6K1 (inositol hexakisphosphate kinase 1)
- IRF4 (interferon regulatory factor 4)
- JAK2 (Janus kinase 2)
- KDM1A (lysine demethylase 1A)
- KDM3A (lysine demethylase 3A)
- KDM6B (lysine demethylase 6B)
- KSR2 (kinase suppressor of ras 2)
- LAMA4 (laminin subunit alpha 4)
- LCN2 (lipocalin 2)
- LEP (leptin)
- LEPR (leptin receptor)
- LETMD1 (LETM1 domain containing 1)
- LGR4 (leucine rich repeat containing G protein-coupled receptor 4)
- MAP2K6 (mitogen-activated protein kinase kinase 6)
- MFAP2 (microfibril associated protein 2)
- MFN2 (mitofusin 2)
- NOTCH1 (notch receptor 1)
- NOVA2 (NOVA alternative splicing regulator 2)
- NR1D1 (nuclear receptor subfamily 1 group D member 1)
- NR1H3 (nuclear receptor subfamily 1 group H member 3)
- OGT (O-linked N-acetylglucosamine (GlcNAc) transferase)
- OXT (oxytocin/neurophysin I prepropeptide)
- OXTR (oxytocin receptor)
- PEMT (phosphatidylethanolamine N-methyltransferase)
- PGAM5 (PGAM family member 5, mitochondrial serine/threonine protein phosphatase)
- PHOX2B (paired like homeobox 2B)
- PLAC8 (placenta associated 8)
- PLCL1 (phospholipase C like 1 (inactive))
- PLCL2 (phospholipase C like 2)
- PPARGC1A (PPARG coactivator 1 alpha)
- PPARGC1B (PPARG coactivator 1 beta)
- PRKAB1 (protein kinase AMP-activated non-catalytic subunit beta 1)
- PRLR (prolactin receptor)
- PTH2R (parathyroid hormone 2 receptor)
- QKI (QKI, KH domain containing RNA binding)
- RB1 (RB transcriptional corepressor 1)
- RBPJ (recombination signal binding protein for immunoglobulin kappa J region)
- RHEB (Ras homolog, mTORC1 binding)
- SFXN5 (sideroflexin 5)
- SMARCA4 (SWI/SNF related, matrix associated, actin dependent regulator of chromatin, subfamily a, member 4)
- STAT6 (signal transducer and activator of transcription 6)
- STK11 (serine/threonine kinase 11)
- SYK (spleen associated tyrosine kinase)
- THRA (thyroid hormone receptor alpha)
- TLE3 (TLE family member 3, transcriptional corepressor)
- TLR4 (toll like receptor 4)
- TRPM8 (transient receptor potential cation channel subfamily M member 8)
- TRPV2 (transient receptor potential cation channel subfamily V member 2)
- TSHR (thyroid stimulating hormone receptor)
- UCP1 (uncoupling protein 1)
- UCP2 (uncoupling protein 2)
- UCP3 (uncoupling protein 3)
- VEGFA (vascular endothelial growth factor A)
- WNT10B (Wnt family member 10B)
- ZBTB7B (zinc finger and BTB domain containing 7B)
- ZNF423 (zinc finger protein 423)
- ZNF516 (zinc finger protein 516)

GO term: regulation of cold-induced thermogenesis
Any process that modulates the frequency, rate or extent of cold-induced thermogenesis.
Identifier: GO:0120161
Parent terms: is a regulation of multicellular organismal process
Regulates: regulates cold-induced thermogenesis
Child terms with annotated genes: positive regulation of cold-induced thermogenesis (74); negative regulation of cold-induced thermogenesis (35)
